Organism: Homo sapiens
Source: Enrichr library BioPlex 2017
Set type: proteins that physically interact with the named protein or belong to its complex
Resource: http://bioplex.hms.harvard.edu/

Genes (10):
TMCC2, NRROS, CERT1, NUAK2, CDH19, CAV3, SIX2, NAP1L5, FUCA1, MANSC1

Gene list: MARK2
